# slow endocytic recycling

Organism: Bos taurus
Source: Gene Ontology annotations
Aspect: biological process
Evidence codes: IEA electronic annotation; ISS sequence or structural similarity

The directed movement of membrane-bounded vesicles from deep (non-peripheral) compartments endocytic compartments back to the plasma membrane where they are recycled for further rounds of transport.

Genes annotated directly (2):
- MICALL1 (MICAL like 1): involved in, ISS
- VPS13B (vacuolar protein sorting 13 homolog B): involved in, IEA

Identifier: GO:0032458
Parent terms: is a endocytic recycling
